# GO0071559 response to transforming growth factor beta stimulus

Organism: Rattus norvegicus
Source: miEAA, miRWalk GO mature

microRNAs (4):
rno-miR-146a-5p, rno-miR-124-3p, rno-miR-29b-3p, rno-miR-29a-3p
